Compound: O-PHENYLENEDIAMINE
Species: Homo sapiens
Database: DSigDB
Evidence: ChEMBL activity

Targets (1):
- SMN1; SMN2: Potency 11220.2 nM
